Organism: Homo sapiens
Source: Harmonizome dataset GWASdb SNP-Phenotype Associations
Set type: phenotype
Association: gene-phenotype associations by manual GWAS curation
Measurement: genetic association by data aggregation from genome-wide association and other genetic association studies

Genes (913):
CFH, ARMS2, GABRG3, OCA2, HLA-DRA, SKIC2, CFHR4, IL23R, HTRA1, CFB, HERC2, NOTCH4, C3, STAT4, TSBP1, LPP, C2, HBB, TNXB, ATXN2, ATG16L1, BLTP1, KCNT2, CFHR1, LRRK1,
RASIP1, PLEKHA1, EHMT2, OTUD3, TCF4, ITGAM, APOC1, ERBB3, HLA-DPA1, NAA25, SYN3, BAG6, TAP2, MCCD1, PDGFRA, CARINH, HLA-F-AS1, CSMD1, ZBTB41, RNF5, CFHR5, CLEC16A, NELFE, HLA-DMB, OR51F1,
COL5A1, CD58, NKX2-3, ETS1, HS6ST3, MIR9-2HG, CETP, IFIH1, WHR1, SLIT3, KIAA0825, CTSH, HLA-DQA2, HLA-DQB2, IL13, HLA-DRB4, EVI5, SOX5, TAGAP, SMAD3, ZGPAT, SNTG1, CHSY1, F13B, DAB1,
TRAF1, TNFRSF1A, ASPM, OPCML, OR51B5, TNFSF14, AHI1, CDKAL1, TNPO3, LACC1, BTNL2, RNASEL, PUS10, TNIP1, MTOR, COL8A1, HLA-DQA1, CACNA2D1, TNFAIP3, GSDMB, LINC00578, CEP43, MST1, MMEL1, MGAT5,
LMO7, IFT54, ABO, RREB1, AGPAT1, CFHR3, BACH2, FNDC3B, LPAR1, GLIS3, TBC1D4, MTHFD1L, NKAIN2, ANKRD55, CD86, SIRPG, IL2RA, VAV2, HLA-DMA, CCR6, MSH5, CD69, SLC16A8, RBFOX1, TAFA1,
PRKD2, LOC100506023, TGFBR1, CYP24A1, CFHR2, CRB1, SLC24A3, METTL1, CDSN, KIF21B, MAML2, ADAMTS6, MCUB, SEMA3A, PSORS1C1, POU5F1, CTLA4, RAD51B, HDAC9, AKAP13, SP140, CBLB, STAT3, SRSF2, ATP2B4,
CTNND2, TENM4, APBB1IP, PTPN2, TNFSF15, PPP3CA, TCF19, CDH13, SLC30A7, TMEM248, KIF1B, CWC27, BANK1, BRD2, NCOA5, BTBD16, SPRED2, ARID5B, PPT2, TMEM132C, GRM7, ZMIZ1, TLL1, COL4A3, STAT2,
STX8, PRKN, LOC100506459, CTNNA2, PLXNA4, ITLN1, JAZF1, PSORS1C2, NCAM2, RYR2, HORMAD2, ARHGAP22, INAVA, ATXN2L, AGAP2, ETV6, SBNO2, DHX16, NDST4, ICOSLG, AGER, NCKAP5, MALT1, TIMMDC1, CD247,
PRICKLE2, NXN, MCTP2, IGF2, CD6, PHRF1, ZNF767P, DKKL1, MAPK1, ADAMTS9-AS2, SKAP2, ICOS, SYNPO, WDPCP, HLA-DPB1, WWOX, PXK, DOCK2, PLEK, PVT1, ARHGAP31, CD40, USP53, CD226, CLECL1,
SPATA2, MPV17L2, MERTK, USP37, PTPRT, ZBTB20, DSCAML1, AKAP12, C6orf15, LARGE1, ADAD1, CIMAP1B, REST, COL10A1, B3GLCT, UBASH3A, IL7R, SLC15A2, BATF, EGFL8, PAK5, CTNNA3, LOC100506047, ZFP90, MLANA,
SLC44A4, IL17REL, NR3C2, MACIR, FAM107A, NPAS3, PTPRD, ATP8A1, HLA-F, PLA2G12A, TOMM40, RPS6KB1, KCNMA1, CDH11, LOC339529, CERS2, ZBTB46, MANBA, GPC6, IL12RB2, TIMP3, PRRC2A, ABCA1, HSPA1L, EPS15L1,
VAX2, HCG22, PRKRA, PLXDC2, MYSM1, HACE1, UCHL3, LOC729173, SPEF2, LOC100294145, SAE1, GPR152, MAP2, AK5, SUMF1, SNHG28, TMEM39A, MPHOSPH9, MDGA2, MYNN, ADD3, MACROD2, POMGNT2, CLSTN2, SCN2B,
TNFRSF11A, SYK, STN1, FLT1, GPC5, ZNF433, UBXN4, NECTIN2, DNAH5, PTPRG, ARHGEF10, ZNF804A, GRB10, HERC1, PVR, TNFRSF10A, LOC284395, SCN4A, TRIM31, TMEM132D, WRN, TTLL4, CYP27C1, LY6G6F, KANK1,
MUCL3, NDFIP1, SMPDL3B, SS18, PDE4D, PTGES3, LEKR1, ASAP1, LINC01551, PDZRN4, DNAJB11, AIG1, ARHGAP42, VEPH1, CNKSR2, RAPGEF5, INSR, BICC1, FCRL3, PPARD, RPL5, RELN, SGF29, NRXN1, CTIF,
NUPR1, CS, FBXO15, ANKRD45, MOG, CDH1, KCTD7, GRK5, PLCL2, NLRP11, TRIM2, ALPK2, OSCP1, SLC8A3, TYR, C1GALT1, CHST12, EGFL6, CARMIL1, COMMD6, SGCZ, BTBD2, ADORA3, NTMT1, TIAM1,
SNHG32, DAZAP1, YY1AP1, ADCYAP1R1, EPB41L4A, TVP23B, PTN, CAP2, CYP7B1, CAPN7, TOGARAM2, LOC400655, CCDC102A, KCNE3, SUCLG2, LDB2, PCSK5, WIPF3, OBSCN, MSN, SET, MET, AXDND1, YWHAG, KLHL22,
DDC, FLJ45872, EIF2AK4, METTL16, TG, RIMS3, FRAT2, CEMIP, LINC02389, ELP2, NFIB, NUB1, NR1I2, ZNRF1, FILIP1L, KPNB1, NXPH1, IL12A, CREB5, OR51E2, GPR75-ASB3, OSBPL6, PCSK2, LOC728755, KAZN,
TMPRSS9, THSD7B, SAMD12, CLIC5, POPDC3, VTI1A, POU2F3, MALRD1, FHIT, SKA1, DOK5, SULT1A2, GLI3, DDX39B, PRKAG3, MAST2, NUDT8, HSDL1, IMMP2L, MSRB3, AKAP11, SPAG16, DIS3L2, MTG2, NRXN3,
CDH18, PCDH7, GRIN2B, SNORD48, PAN2, DYSF, DIPK1A, CACNA1C, KRT74, ELMO1, ERBB4, PHACTR2, TRIM10, TOMM34, GJA8, SDCBP2, SLC27A2, CNNM1, FSTL5, ARL15, MYO16, MTA1, SGCA, SLC9C2, SCGB2A2,
INHBC, PLEKHA6, GNB3, USP5, SLC24A5, DARS2, KLHL20, CHCT1, MAP3K19, AIP, CLDN14, NAPEPLD, ROBO1, SAPCD1, LINC00477, RNF213, USH2A, PARD3B, NAA30, FAM53B, TNKS, ADAMTS17, MARCHF1, CAMK2D, EFNA5,
CNTNAP4, LHFPL6, GRAMD1B, MFSD11, PTGES, CNDP2, TPI1, DGKQ, NDST3, DPPA2, PKIA, HEMK1, RBMS3, ADCY2, ASTN2, CCHCR1, MAML3, CYFIP1, GATC, UNC13C, ALDH1A2, ABCA4, EVA1A, HSD17B2, CD300A,
IFNGR1, TRMT13, ZNF423, CIAPIN1, LIPC, DTHD1, ANTXR1, NSD1, SLC38A7, CASK, COL27A1, PAX9, MAGI1, HDAC4, DPP10, LRRC23, STON2, DCC, NPHS2, MTUS1, DENND1A, KDM7A, ERG, TGFBR3, LRRC4C,
ANKRD26P3, PPP2R2C, PPM1H, GRIK1, NRG1, TSNARE1, SVIL, GALNT17, FRMD4B, SLC35A3, E2F5, PDE4B, MAGEB10, TBX10, KCNK17, TNP2, LRP1B, NEDD4L, TNS1, TRAPPC9, MTMR10, LOC388210, MEIS1, ST6GALNAC3, CACNB4,
CPVL, MUC22, HNMT, PTCHD1-AS, ANKRD16, CPE, PLCB1, PACRG, RFX8, POLR2C, NPSR1, DAOA-AS1, SEZ6L, KSR2, TSHZ2, RNF125, ARHGEF12, STAC, CADM2, MUC21, CLUL1, AIF1, IGFBP7, GRID2, CRACD,
KLF12, DNER, YOD1, CEP135, DNAI3, CPNE4, LY6G5C, AGL, RRP1, PFKL, AACS, PIK3R5, RETREG1, AATF, FSIP1, HNRNPUL1, RIN2, NKAIN3, BABAM2, C8B, CNTN1, SLC9A9, ARHGEF3, TRIM26, ASB3,
TNFRSF10A-DT, PADI1, MAP2K1, PBX1, APOM, DNAAF4, A2ML1, CAMK4, PLXNA2, OR13D1, TMEM45A, CNTN6, SERPINF2, ROBO2, POLR2B, OSBP2, TNFRSF13B, IL6, NCF4, EPHA6, SFSWAP, LOC158435, ZDHHC19, RPS6KA1, FMN1,
ARHGAP17, VWA8, RPTOR, DSP, NALF1, DGKB, FXYD1, CHST11, ABCC4, EGFR, ZFP69, FAM177B, INPP4B, IL7, RAB3B, GART, CACNA1E, ADAMTS5, TBCA, SLC25A37, EPHB1, HNRNPLL, LRRTM4, RRP1B, RMDN2,
ZNF622, ALK, LOC648987, NOD1, OR1Q1, SGSM2, PCDH9, LOC400682, ARMC9, CPAMD8, GFI1, KDM4C, AGBL1, TSPAN16, ASIC2, ZNF329, ABL1, IRAK2, SLC14A2, GRIK4, LTBP1, GIMAP1-GIMAP5, NOL10, HIVEP3, CENPM,
PHLPP1, CHODL, CAMK1D, RSPO2, LOC400927, GDNF, LINC01587, AOAH, FAM204A, KLHL29, PRAMEF12, NID1, NCOA1, C1QB, ITGA9, ATP6V0A4, SUSD3, PFKFB2, SORBS2, SYT17, RTF2, CADPS2, DCLK1, FBXO32, DXO,
USP8, HPGDS, ADAM23, PCMTD1, ANP32CP, DIS3L, DNM3, COL19A1, JAKMIP1, PXDNL, TEX9, DHRS3, UNC5B, PTGER3, ODAD2, SH3BP5, WWC1, ZBP1, LOC643770, TCF7, ITGA8, DEPTOR, CNBD1, TRIM67, GFOD1,
ICAM3, CEMIP2, MCC, LIMCH1, LOC100128714, NAV2, RFC2, DPP8, MEP1A, KLHL3, PTPRM, COL26A1, TNIP2, ZDHHC21, RUFY3, TRIM62, ALDH2, KIAA1549L, ACP3, RNF212, PDE10A, GNPTAB, CNOT11, GBE1, PDZD2,
ERC2, TDO2, CDK6, FOCAD, LAMP5, PADI4, FXYD3, MYO19, TTYH2, ITPR1, LOC349160, SLC6A5, TMEM201, PROM1, ZW10, RIMS1, TCP11, CAPN2, PTPRN2, MBTPS1, CFAP47, RYBP, HAPLN1, COL25A1, GRAMD2B,
TSPEAR, USP28, TANGO6, ADAM12, TANC1, MAK, STK40, ABCA13, PDE3B, IVD, GRIA4, KALRN, COX6B1, SCN9A, GUCA1C, MKKS, SMARCA2, COPB1, CNOT1, ALMS1, ZNF704, VIT, DDA1, ADAM18, SULF1,
MAP4K4, PARL, KCNIP1, SPOCK1, TNR, FAM193A, SASH1, ZNF30, TCN2, SPTA1, DCDC2, ZNF792, ANKRD12, ETV1, PRELID2, TACC2, USO1, ITGAE, PAPPA2, LOC100288798, ERAL1, HEPHL1, ZC3H4, GRSF1, ICA1L,
EDIL3, ELOVL6, HSPA8, ADGRL3, RLF, CHLSN, NAGA, ATXN1, MXD1, TBCD, HDGFL3, ENOX1, USP44, DIAPH1, CNTN5, ARL6IP5, ZNF516, RIN3, OTOGL, CYB5B, ALG6, C8orf34, ROCK1, SV2C, STPG2,
LOC440600, ANPEP, SLC47A2, CASS4, RNF181, TRAF3IP2-AS1, KLRB1, FAM222B, MLX, FAM117B, VPS4B, CELA3A, CRX, BPTF, CCDC33, AAK1, HLTF, SCN7A, MRPL30, DSCAM, PLA2G4C, NRG3, TRAF4, LIN7B, CDKL2,
ANGEL2, STK39, KNSTRN, DBF4, FAM171A1, QSER1, CCDC102B, KDM4B, CEP192, AGPAT2, KCNJ6, FER1L6-AS1, SLC25A40

Gene set: abnormal eye morphology
A structural anomaly of the eye. (Human Phenotype Ontology, HP_0012372)
Link: http://jjwanglab.org/gwasdb/gwasdb2/gwasdb2/go_trait/HP:0012372
